# plus-end specific microtubule depolymerization

Organism: Macaca mulatta
Source: Gene Ontology annotations
Aspect: biological process
Evidence codes: IEA electronic annotation

The removal of tubulin heterodimers from the plus end of a microtubule.

Genes annotated directly (1):
- KIF19 (kinesin family member 19): involved in, IEA

Identifier: GO:0070462
Parent terms: is a microtubule depolymerization
